posterior dorsal histoblast nest abdominal 7
Drosophila melanogaster, FlyBase phenotype annotations (phenotypic class, or the anatomical structure affected)

Bilaterally-paired histoblast nest found in the epidermis of abdominal segment 7. This nest is found in a posterior dorsal position and contains approximately 6 cells.

Identifier: FBbt:00001816
Parent terms: is a posterior dorsal histoblast nest abdominal; part of larval abdominal segment 7

Genes whose perturbation gives this phenotype (1):
- Egfr (Epidermal growth factor receptor): Egfr<f7> PMID:28306127; Egfr<top-CA> PMID:28306127
